lactosylceramide 4-alpha-galactosyltransferase activity
Mus musculus, Gene Ontology annotations

Catalysis of the reaction: beta-D-galactosyl-(1,4)-D-glucosylceramide + UDP-galactose = alpha-D-galactosyl-(1,4)-beta-D-galactosyl-(1,4)-D-glucosylceramide + UDP.

Identifier: GO:0050512
Synonyms: lactosylceramide 4-a-galactosyltransferase activity
Parent terms: is a UDP-galactosyltransferase activity
Aspect: molecular function
Evidence codes: IDA direct assay; IEA electronic annotation; IMP mutant phenotype; ISO sequence orthology; ISS sequence or structural similarity

Genes annotated directly (1):
- A4galt (alpha 1,4-galactosyltransferase): enables, IDA (occurs in metanephros) PMID:16476743; IMP (occurs in metanephros) PMID:16476743; IMP (occurs in metanephros) PMID:22875802; IEA; 2 more
